Organism: Homo sapiens
Source: DGIdb

Targets (4):
- CHRM2 (cholinergic receptor muscarinic 2): inhibitor; GuideToPharmacology
- CHRM3 (cholinergic receptor muscarinic 3): inhibitor; GuideToPharmacology
- CHRM4 (cholinergic receptor muscarinic 4): inhibitor; GuideToPharmacology
- CHRM5 (cholinergic receptor muscarinic 5): inhibitor; GuideToPharmacology

Compound: HEXAHYDRODIFENIDOL
